Organism: Homo sapiens
Source: Harmonizome dataset GO Biological Process Annotations
Set type: biological process
Association: gene-biological process associations from curated gene annotations
Measurement: association by literature curation

Genes (44):
MYOD1, GATA6, MYOCD, GATA4, FGF9, TBX1, FGFR1, HMGCR, TBX2, ADRB1, USP2, WNT2, HEY2, CDON, GJA1, FGF2, MYF6, ERBB4, MYF5, NRG1, GREM1, MYOG, CYP26B1, BMP10, SHH,
EFNB2, FGFR2, TBX20, RBPJ, MRTFB, BCL2, CCNB1, SHOX2, MEF2C, SOX17, NOTCH1, BMP4, TBX5, BMAL1, AKAP6, GPC1, RPS6KB1, CDK1, WNT3A

Gene set: positive regulation of muscle organ development
Any process that activates, maintains or increases the rate of muscle development. (Gene Ontology, GO_0048636)
Link: http://amigo.geneontology.org/amigo/term/GO:0048636
